potassium channel regulator activity
Mus musculus, Gene Ontology annotations

Binds to and modulates the activity of a potassium channel.

Identifier: GO:0015459
Synonyms: potassium channel gating activity
Parent terms: is a ion channel regulator activity
Child terms with annotated genes: potassium channel inhibitor activity (17); potassium channel activator activity (12)
Aspect: molecular function
Evidence codes: IBA biological aspect of ancestor; IDA direct assay; IEA electronic annotation; IMP mutant phenotype; ISO sequence orthology; ISS sequence or structural similarity

Genes annotated directly (28):
- Adrb2 (adrenergic receptor, beta 2): enables, IEA; ISO
- Akap9 (A kinase anchor protein 9): enables, IBA; ISO
- Amigo1 (adhesion molecule with Ig like domain 1): enables, IDA PMID:22056818; IBA
- Ank2 (ankyrin 2, brain): enables, IMP (occurs in cardiac muscle cell; occurs in heart ventricle; has input Kcnj11) PMID:20610380
- Arpp19 (cAMP-regulated phosphoprotein 19): enables, IEA; ISO
- Dlg1 (discs large MAGUK scaffold protein 1): enables, IMP (part of regulation of ventricular cardiac muscle cell action potential; part of membrane repolarization during ventricular cardiac muscle cell action potential) PMID:25447080; IEA; ISO
- Dpp10 (dipeptidylpeptidase 10): enables, IDA PMID:22311982; IBA
- Dpp6 (dipeptidylpeptidase 6): enables, IDA PMID:22311982; IBA; ISO
- Flna (filamin, alpha): enables, IMP PMID:24951510; ISO
- Fxyd5 (FXYD domain-containing ion transport regulator 5): enables, IDA PMID:16148001
- Kcne1 (potassium voltage-gated channel, Isk-related subfamily, member 1): enables, IDA PMID:8900282; ISS; IBA; ISO; 1 more
- Kcne2 (potassium voltage-gated channel, Isk-related subfamily, gene 2): enables, ISS; IBA; ISO
- Kcne5 (potassium voltage-gated channel subfamily E regulatory subunit 5): enables, IBA; IEA; ISO
- Kcnf1 (potassium voltage-gated channel, subfamily F, member 1): enables, ISS; IBA; ISO
- Kcng2 (potassium voltage-gated channel, subfamily G, member 2): enables, IBA; ISO; IEA
- Kcng3 (potassium voltage-gated channel, subfamily G, member 3): enables, ISS; IBA; IEA; ISO; 1 more
- Kcng4 (potassium voltage-gated channel, subfamily G, member 4): enables, ISS; IBA; IEA; ISO
- Kcnip2 (Kv channel-interacting protein 2): enables, IMP PMID:20943905; ISS; IBA; ISO
- Kcnip3 (Kv channel interacting protein 3, calsenilin): enables, IMP PMID:20943905; IBA; ISO
- Kcnip4 (Kv channel interacting protein 4): enables, IMP PMID:20943905; ISS; IBA; ISO
- Kcnmb1 (potassium large conductance calcium-activated channel, subfamily M, beta member 1): enables, IBA; ISO
- Kcnmb3 (potassium large conductance calcium-activated channel, subfamily M, beta member 3): enables, IBA; IEA
- Kcns1 (K+ voltage-gated channel, subfamily S, 1): enables, IDA PMID:9305895; ISS; IBA; IEA; 1 more
- Kcns2 (K+ voltage-gated channel, subfamily S, 2): enables, IDA PMID:9305895; IBA; IEA
- Lrrc26 (leucine rich repeat containing 26): enables, ISS; IEA; ISO
- Sgk2 (serum/glucocorticoid regulated kinase 2): enables, ISS; IBA; IEA; ISO
- Sumo1 (small ubiquitin-like modifier 1): enables, ISS; ISO
- Ywhae (tyrosine 3-monooxygenase/tryptophan 5-monooxygenase activation protein, epsilon polypeptide): enables, IEA; ISO

Genes annotated directly: enables, ISS; IBA; ISO; IEA (5):
- Kcnab1 (potassium voltage-gated channel, shaker-related subfamily, beta member 1)
- Kcng1 (potassium voltage-gated channel, subfamily G, member 1)
- Kcnip1 (Kv channel-interacting protein 1)
- Kcnab2 (potassium voltage-gated channel, shaker-related subfamily, beta member 2)
- Kcne3 (potassium voltage-gated channel, Isk-related subfamily, gene 3)

Genes annotated directly: enables, IBA (11):
Kcnab3, Kcnb1, Kcnb2, Kcne4, Kcnmb2, Kcnmb4, Kcns3, Kcnv1, Kcnv2, Sgk1, Sgk3

Genes annotated directly: enables, ISO (4):
Abcc9, Pias3, Prkcz, Slc5a3

Further genes annotated to more specific terms (24):
Akt1 Cav1 Cav3 Ensa Fhl1 Gnao1 Gnb1 Gng2 Kcna5 Kcnk2 Lrrc38 Lrrc52 Lrrc55 Nedd4 Nedd4l Oxsr1 Prkaca Prkacb Stk39 Wnk1 Wnk2 Wnk3 Wnk4 Wwp2
